Disease: blepharophimosis-impaired intellectual development syndrome
Species: Saccharomyces cerevisiae S288C
Database: Alliance of Genome Resources disease annotations
Description: A syndrome that is characterized by a distinct facial appearance with blepharophimosis and global development delay and that has material basis in heterozygous mutation in the SMARCA2 gene on chromosome 9p24.
Identifier: DOID:0081442
Synonyms: BIS; SMARCA2-related blepharophimosis-intellectual disability syndrome
Parent terms: is a autosomal dominant disease; is a blepharophimosis; is a intellectual disability; is a syndrome
Evidence codes: IEA electronic annotation

Associated genes (1):
- STH1 (RSC chromatin remodeling complex ATPase subunit STH1): implicated via orthology, IEA based on SMARCA2 (Hsa)
